GO term: RISC-loading complex
Species: Mus musculus
Database: Gene Ontology annotations
Description: A trimeric protein complex required for the formation of a mature RNA-induced silencing complex (RISC). In humans the complex is composed of the endonuclease Dicer (DICER1), TRBP (TARBP2) and the Argonaute protein Ago2 (EIF2C2/AGO2). Within the complex, Dicer and TRBP are required to process precursor miRNAs (pre-miRNAs) to mature miRNAs and then load them onto Ago2. Ago2 bound to the mature miRNA constitutes the minimal RISC and may subsequently dissociate from Dicer and TRBP. This complex has endoribonuclease activity.
Identifier: GO:0070578
Synonyms: microRNA loading complex; miRLC
Parent terms: is a endoribonuclease complex
Aspect: cellular component
Evidence codes: IBA biological aspect of ancestor; IDA direct assay; IEA electronic annotation; IPI physical interaction; ISO sequence orthology; ISS sequence or structural similarity

Genes annotated directly (10):
- Mir28a (microRNA 28a): part of, IDA PMID:22503104
- Ago2 (argonaute RISC catalytic subunit 2): part of, IDA PMID:16357216; ISS; IEA; ISO
- Ago1 (argonaute RISC catalytic subunit 1): part of, IEA; ISO
- Prkra (protein kinase, interferon inducible double stranded RNA dependent activator): part of, IBA; IEA; ISO
- Ago3 (argonaute RISC catalytic subunit 3): part of, IEA; ISO
- Tarbp2 (TARBP2, RISC loading complex RNA binding subunit): part of, IPI PMID:20211135; IEA; ISS; IBA; 1 more
- Dicer1 (dicer 1, ribonuclease type III): part of, IPI PMID:20211135; ISS; IBA; IEA; 1 more
- Dhx9 (DExH-box helicase 9): part of, ISS; ISO
- Ago4 (argonaute RISC catalytic subunit 4): part of, IEA; ISO
- Mir27a (microRNA 27a): part of, IDA PMID:22503104
